Compound: 4-Methyl-2-oxovaleric acid
Species: Homo sapiens
Database: DSigDB
Evidence: text mining of abstracts

Genes named with it (1):
- INS (insulin): PMID 22792382, 20303336, 20801633, 23450392, 19913637, 21994036
